# PID_ERB_GENOMIC_PATHWAY

Organism: Rattus norvegicus
Source: MSigDB C2, Enrichment Map gene sets
Note: members projected from human orthologs

Genes (14):
Ube2m, Ncoa1, Ncoa2, Nedd8, Uba3, Esr2, Nr0b1, Smarce1, Nr0b2, Smarcb1, C3, Ncoa3, Zfp709, Smarca4
